Set: positive regulation of phosphorylation (GO:0042327)
Species: Drosophila melanogaster
Database: FlyEnrichr library GO Biological Process 2018
Set type: genes annotated to a Gene Ontology biological process

Genes (38):
Alk, Atg17, bsf, btl, Cad96Ca, CDK2AP1, CG10702, CG3277, CG5608, CG9961, Ddr, dnt, drl, Drl-2, Egfr, Eph, Ets97D, gig, htl, InR, lic, Mekk1, Mer, Nrk, p38b,
Pgk, Pvr, Rack1, raptor, Ret, rho, Ror, sev, Sin1, srl, Tie, mTor, tor
